Gene list: nasopharynx epithelium
Species: Homo sapiens
Database: Harmonizome dataset TISSUES Text-mining Tissue Protein Expression Evidence Scores
Description: The nasopharynx is lined by stratified squamous epithelium and respiratory type epithelium. (BRENDA Tissue and Enzyme Source Ontology, BTO_0004480)
Set type: tissue
Association: protein-tissue associations from automated text-mining of biomedical literature
Measurement: association by text-mining

Genes (164):
CFAP45 CENPH OSCP1 BRD7 BPIFA1 RASSF1 NICN1 BMI1 PLAAT3 RARRES1 BRD3 KRT13 CDKN2A VWA5A RPL37A CACNA2D3 E2F6 PDLIM7 PLEKHG6 UBE2C CLMN ID1 TRMT1 RPL27 PIGR
UBAP1 CYB5R2 CHFR DAAM2 PLAAT1 RAD23A CETN1 TRIP6 INPP4B TOB2 DLEC1 MIR184 SATB1 DBF4 DROSHA CCNA1 TP53 RRAD RASSF2 TEN1 DAP CD79A TOR1A CKS2 HRAS
MIR26B CLCN3 EZR BRD2 RAD23B CR2 RFC5 RFC3 SFN SEMA3B RFC4 ATF5 EML1 CCND1 ZBTB7A PLAAT4 MKNK1 ZNF423 ZMYND10 MYC PEBP1 LTBR ILF3 MDM2 CADM1
CENPF ITGB4 CDH1 RGS1 FEZF2 BPI PTK6 LAMB3 FLOT2 STAT3 SIAH1 RFC1 CCNE2 AQP3 LTF KRT8 LAMC2 DYNLL1 BMX CD81 WNT5A JUN FZD7 ELANE LATS2
TLR1 MIR31 CYP2E1 DICER1 USP9X CHEK1 AGR2 NME1 SDHAF2 TERT TP73 SULT2B1 KRT7 PDPK1 ASXL1 OR10A4 TFPI2 TAF8 TRADD SEMA3F E2F3 NRF1 BCL2 STMN1 CDK4
SP1 NPAT PDCD4 RFC2 CAPNS1 UBR5 KLF5 CTSD CDH13 KRT4 HSF4 TGFBR2 FDFT1 VEGFA S100A9 HIF1A CTNNB1 NKX2-5 KRT18 NFE2 ITGB8 ITGB6 MCM2 NRAS CD151
CLEC4C COL17A1 PTTG1 EIF4G1 ITGB7 PTEN MTDH WDFY2 RPTOR KRT10 PDGFA PRKAR1A MIR17 FSCN3
